# Eprosartan Action Pathway

Organism: Homo sapiens
Source: PathWhiz, Enrichment Map gene sets

Genes (7):
ACE, AGT, AGTR1, GNAQ, GNB1, GNG2, REN

Identifier: PW000279
